Disease: trichothiodystrophy
Species: Xenopus laevis
Database: Alliance of Genome Resources disease annotations
Description: A syndrome characterized by sparse, brittle, sulfur-deficient hair that is easily broken and in more severe cases delayed development, significant intellectual disability, and recurrent infections.
Identifier: DOID:0111866
Synonyms: ichthyosiform erythroderma with hair abnormality and mental and growth retardation; PIBIDS Syndrome; Pollitt syndrome; Trichothiodystrophies; trichothiodystrophy syndrome; trichothiodystrophy syndromes
Parent terms: is a syndrome; is a Skin Abnormalities; is a Genetic Skin Diseases; is a Multiple Abnormalities
Child terms with annotated genes: HELIX syndrome (1); nonphotosensitive trichothiodystrophy (6); photosensitive trichothiodystrophy (3)
Evidence codes: IEA electronic annotation

Associated genes (1):
- ercc3.L (excision repair cross-complementation group 3 L homeolog): implicated via orthology, IEA based on ERCC3 (Hsa)

Further genes annotated to more specific terms (9):
cldn10.L, gtf2e2.L, mars1.S, gtf2h5.L, aars1.L, ercc2.L, rnf113a.S, mars1.L, tars1.L
